inositol bisphosphate phosphatase activity
Macaca mulatta, Gene Ontology annotations

Catalysis of the reaction: myo-inositol bisphosphate + H2O = myo-inositol phosphate + phosphate.

Identifier: GO:0016312
Parent terms: is a inositol phosphate phosphatase activity
Child terms with annotated genes: inositol-1,4-bisphosphate 1-phosphatase activity (2)
Aspect: molecular function
Evidence codes: IBA biological aspect of ancestor; IEA electronic annotation

Genes annotated directly (1):
- INPP5K (inositol polyphosphate-5-phosphatase K): enables, IEA; IBA

Further genes annotated to more specific terms (2):
BPNT1, INPP1
